# ETV5

Organism: Homo sapiens
Source: miEAA, TransmiR Transcription factors precursor

microRNAs (57):
- hsa-mir-103a-1
- hsa-mir-10525
- hsa-mir-12136
- hsa-mir-1227
- hsa-mir-1289-1
- hsa-mir-1303
- hsa-mir-148b
- hsa-mir-21
- hsa-mir-301a
- hsa-mir-3122
- hsa-mir-3153
- hsa-mir-3162
- hsa-mir-3198-2
- hsa-mir-3199-2
- hsa-mir-33a
- hsa-mir-3661
- hsa-mir-3662
- hsa-mir-3912
- hsa-mir-3913-1
- hsa-mir-3913-2
- hsa-mir-3940
- hsa-mir-4258
- hsa-mir-4485
- hsa-mir-4517
- hsa-mir-4534
- hsa-mir-454
- hsa-mir-4648
- hsa-mir-4690
- hsa-mir-4748
- hsa-mir-4751
- hsa-mir-4756
- hsa-mir-4757
- hsa-mir-4999
- hsa-mir-5087
- hsa-mir-6124
- hsa-mir-638
- hsa-mir-639
- hsa-mir-640
- hsa-mir-6510
- hsa-mir-6513
- hsa-mir-6721
- hsa-mir-6754
- hsa-mir-6773
- hsa-mir-6774
- hsa-mir-6789
- hsa-mir-6791
- hsa-mir-6793
- hsa-mir-6799
- hsa-mir-6802
- hsa-mir-6803
- hsa-mir-6804
- hsa-mir-6814
- hsa-mir-6820
- hsa-mir-6831
- hsa-mir-6833
- hsa-mir-6883
- hsa-mir-9898
